microRNA set: negative regulation of myoblast differentiation (GO:0045662)
Species: Homo sapiens
Database: miEAA, GO Annotations indirect mature

microRNAs (275):
hsa-miR-19a-3p, hsa-miR-3910, hsa-miR-602, hsa-miR-2681-5p, hsa-miR-1279, hsa-miR-1468-3p, hsa-miR-4435, hsa-miR-1323, hsa-miR-526b-3p, hsa-miR-95-5p, hsa-miR-4722-3p, hsa-miR-29b-1-5p, hsa-miR-4295, hsa-miR-5088-3p, hsa-miR-124-3p, hsa-miR-5588-5p, hsa-miR-208b-5p, hsa-miR-548c-3p, hsa-miR-122b-3p, hsa-miR-20a-5p, hsa-miR-329-3p, hsa-miR-548h-3p, hsa-miR-128-3p, hsa-miR-26a-5p, hsa-miR-4659b-5p,
hsa-miR-454-3p, hsa-miR-1247-5p, hsa-miR-34a-5p, hsa-miR-4317, hsa-miR-101-5p, hsa-miR-548x-3p, hsa-miR-548aj-3p, hsa-miR-432-3p, hsa-miR-1252-5p, hsa-miR-30e-5p, hsa-miR-6743-5p, hsa-miR-203a-5p, hsa-miR-4516, hsa-miR-548ar-3p, hsa-miR-6813-5p, hsa-miR-8062, hsa-miR-10b-5p, hsa-miR-4795-5p, hsa-miR-539-5p, hsa-miR-92b-3p, hsa-miR-573, hsa-miR-548e-3p, hsa-miR-1226-3p, hsa-miR-4465, hsa-miR-17-5p,
hsa-miR-122-5p, hsa-miR-3658, hsa-miR-21-5p, hsa-miR-506-3p, hsa-let-7b-5p, hsa-miR-98-5p, hsa-miR-129-5p, hsa-miR-335-3p, hsa-miR-548x-5p, hsa-miR-422a, hsa-miR-663a, hsa-miR-588, hsa-miR-3662, hsa-miR-935, hsa-miR-139-5p, hsa-miR-548ac, hsa-miR-30a-3p, hsa-miR-6789-5p, hsa-miR-1-3p, hsa-miR-5589-3p, hsa-miR-145-5p, hsa-miR-548aj-5p, hsa-miR-519b-3p, hsa-miR-7159-5p, hsa-miR-92a-3p,
hsa-let-7i-5p, hsa-miR-3127-3p, hsa-miR-133a-3p, hsa-miR-5695, hsa-miR-136-5p, hsa-miR-548d-3p, hsa-miR-1976, hsa-miR-4720-5p, hsa-miR-548j-3p, hsa-miR-151a-5p, hsa-miR-6805-3p, hsa-miR-449a, hsa-miR-1251-5p, hsa-miR-21-3p, hsa-miR-25-3p, hsa-miR-4740-3p, hsa-miR-326, hsa-miR-367-3p, hsa-miR-6853-5p, hsa-miR-218-5p, hsa-miR-23b-3p, hsa-miR-4470, hsa-miR-6824-5p, hsa-miR-1297, hsa-miR-576-3p,
hsa-miR-519c-3p, hsa-miR-4790-5p, hsa-miR-3065-5p, hsa-miR-3622b-5p, hsa-miR-548f-5p, hsa-miR-20b-5p, hsa-miR-596, hsa-miR-32-5p, hsa-miR-6747-3p, hsa-miR-106a-5p, hsa-miR-6792-3p, hsa-miR-548ae-3p, hsa-miR-301b-3p, hsa-miR-519e-5p, hsa-miR-1277-3p, hsa-miR-185-3p, hsa-miR-4687-5p, hsa-miR-200c-3p, hsa-miR-204-5p, hsa-miR-26b-5p, hsa-miR-1193, hsa-miR-1256, hsa-miR-205-5p, hsa-miR-182-5p, hsa-miR-5590-5p,
hsa-miR-140-5p, hsa-miR-6740-5p, hsa-miR-548a-3p, hsa-miR-185-5p, hsa-miR-489-3p, hsa-miR-338-3p, hsa-miR-130b-3p, hsa-miR-129-1-3p, hsa-miR-4434, hsa-miR-633, hsa-miR-6832-3p, hsa-miR-519d-3p, hsa-miR-6809-5p, hsa-miR-627-3p, hsa-miR-6886-3p, hsa-miR-6756-3p, hsa-miR-369-3p, hsa-miR-4799-3p, hsa-miR-4279, hsa-miR-301a-3p, hsa-miR-4531, hsa-miR-3618, hsa-miR-22-3p, hsa-miR-561-3p, hsa-miR-4475,
hsa-miR-495-3p, hsa-miR-34c-5p, hsa-miR-548s, hsa-miR-4642, hsa-miR-200b-3p, hsa-miR-6085, hsa-miR-548az-3p, hsa-miR-548bb-3p, hsa-miR-137-3p, hsa-miR-6882-5p, hsa-miR-299-5p, hsa-miR-3187-3p, hsa-miR-6513-3p, hsa-miR-144-3p, hsa-miR-3163, hsa-miR-4278, hsa-miR-30d-5p, hsa-miR-6082, hsa-miR-4755-5p, hsa-miR-5703, hsa-miR-19b-3p, hsa-miR-574-3p, hsa-miR-139-3p, hsa-miR-34b-3p, hsa-miR-211-5p,
hsa-miR-30a-5p, hsa-miR-1292-5p, hsa-miR-675-5p, hsa-miR-4802-3p, hsa-miR-130a-3p, hsa-miR-7845-5p, hsa-miR-1287-3p, hsa-miR-5571-5p, hsa-miR-29b-3p, hsa-miR-5582-3p, hsa-miR-3529-3p, hsa-miR-6779-3p, hsa-miR-4776-3p, hsa-miR-590-5p, hsa-miR-548f-3p, hsa-miR-8485, hsa-miR-4688, hsa-miR-212-3p, hsa-miR-206, hsa-miR-555, hsa-miR-3134, hsa-miR-3666, hsa-miR-15b-5p, hsa-miR-126-5p, hsa-miR-5684,
hsa-miR-6838-3p, hsa-miR-3938, hsa-miR-548aw, hsa-miR-27b-3p, hsa-miR-548z, hsa-miR-5006-3p, hsa-miR-623, hsa-miR-153-5p, hsa-miR-410-3p, hsa-miR-3194-3p, hsa-miR-548t-5p, hsa-miR-101-3p, hsa-miR-548aq-3p, hsa-miR-335-5p, hsa-miR-548az-5p, hsa-miR-548g-5p, hsa-miR-30b-5p, hsa-miR-524-5p, hsa-miR-340-5p, hsa-miR-4659a-5p, hsa-miR-4793-5p, hsa-miR-31-5p, hsa-miR-296-5p, hsa-miR-519d-5p, hsa-miR-4307,
hsa-miR-4315, hsa-miR-5195-3p, hsa-miR-132-3p, hsa-miR-515-5p, hsa-miR-106b-5p, hsa-miR-30c-5p, hsa-miR-138-5p, hsa-miR-5190, hsa-miR-3158-5p, hsa-miR-4701-5p, hsa-miR-324-3p, hsa-miR-6885-3p, hsa-miR-548o-3p, hsa-miR-4795-3p, hsa-miR-615-3p, hsa-miR-4656, hsa-miR-1267, hsa-miR-24-3p, hsa-miR-5691, hsa-miR-519a-3p, hsa-miR-4428, hsa-miR-548ah-3p, hsa-miR-6749-3p, hsa-miR-592, hsa-miR-4691-5p,
hsa-miR-548am-3p, hsa-miR-191-5p, hsa-miR-338-5p, hsa-miR-618, hsa-miR-6727-3p, hsa-miR-181a-5p, hsa-miR-199a-5p, hsa-miR-6778-3p, hsa-miR-744-5p, hsa-miR-3714, hsa-miR-1253, hsa-miR-6884-3p, hsa-miR-362-3p, hsa-miR-9-5p, hsa-miR-5196-3p, hsa-miR-363-3p, hsa-miR-3613-3p, hsa-miR-146a-5p, hsa-miR-6761-3p, hsa-miR-129-2-3p, hsa-miR-2392, hsa-miR-105-5p, hsa-miR-4276, hsa-miR-3616-5p, hsa-miR-93-5p
